# vesicle coating

Organism: Homo sapiens
Source: Harmonizome dataset GO Biological Process Annotations 2025
Set type: biological process
Association: gene-biological process associations from curated gene annotations
Measurement: association by literature curation

A protein coat is added to the vesicle to form the proper shape of the vesicle and to target the vesicle for transport to its destination. (Gene Ontology, GO_0006901)

Genes (31):
TMED10, TRAPPC8, PEF1, PPP6C, TRAPPC9, CUL3, TRAPPC11, PDCD6, AP3D1, TMED2, TRAPPC6B, KLHL12, TRAPPC1, SAR1A, TRAPPC4, AP3S2, CSNK1D, AP3B2, TRAPPC6A, AP3M2, AP3S1, PREB, TRAPPC2, SAR1B, TRAPPC5,
TRAPPC3, TRAPPC12, TRAPPC10, TRAPPC13, TRAPPC2L, ZNF547

Link: http://amigo.geneontology.org/amigo/term/GO:0006901
